silver ion transmembrane transporter activity (GO:0015080)
Homo sapiens, miEAA, GO Annotations indirect mature

microRNAs (56):
hsa-miR-122-5p, hsa-miR-1237-3p, hsa-miR-124-3p, hsa-miR-1260a, hsa-miR-1260b, hsa-miR-1297, hsa-miR-130a-3p, hsa-miR-130b-3p, hsa-miR-183-5p, hsa-miR-185-5p, hsa-miR-188-3p, hsa-miR-1976, hsa-miR-21-5p, hsa-miR-26a-5p, hsa-miR-26b-5p, hsa-miR-301a-3p, hsa-miR-301b-3p, hsa-miR-3123, hsa-miR-3156-3p, hsa-miR-3177-5p, hsa-miR-3614-3p, hsa-miR-3650, hsa-miR-3666, hsa-miR-3925-5p, hsa-miR-4279,
hsa-miR-4295, hsa-miR-4301, hsa-miR-4306, hsa-miR-4465, hsa-miR-454-3p, hsa-miR-4682, hsa-miR-4722-3p, hsa-miR-500b-3p, hsa-miR-518d-5p, hsa-miR-518e-5p, hsa-miR-518f-5p, hsa-miR-519a-5p, hsa-miR-519b-5p, hsa-miR-519c-5p, hsa-miR-520c-5p, hsa-miR-520g-5p, hsa-miR-522-5p, hsa-miR-523-5p, hsa-miR-526a-5p, hsa-miR-548an, hsa-miR-5571-3p, hsa-miR-5582-5p, hsa-miR-574-5p, hsa-miR-6513-3p, hsa-miR-652-3p,
hsa-miR-6727-3p, hsa-miR-6747-3p, hsa-miR-6867-5p, hsa-miR-6869-5p, hsa-miR-8062, hsa-miR-98-5p
